Organism: Mus musculus
Source: Alliance of Genome Resources disease annotations
Evidence codes: IEA electronic annotation; TAS traceable author statement

Associated genes (1):
- Slc24a1 (solute carrier family 24 (sodium/potassium/calcium exchanger), member 1): implicated, TAS (Slc24a1<tm1Xen>) PMID:26246500 | implicated via orthology, IEA based on SLC24A1 (Hsa)

Disease: congenital stationary night blindness 1D
A congenital stationary night blindness characterized by a Riggs type of electroretinogram (proportionally reduced a- and b-waves) that has material basis in homozygous or compound heterozygous mutation in the SLC24A1 gene on chromosome 15q22.
Identifier: DOID:0110868
Synonyms: congenital stationary night blindness 1D autosomal recessive; congenital stationary night blindness, type 1D; CSNB1D; SLC24A1-RELATED DISORDERS
Parent terms: is a congenital stationary night blindness; is a autosomal recessive disease
